# positive regulation of retinoic acid receptor signaling pathway

Organism: Mus musculus
Source: Gene Ontology annotations
Aspect: biological process
Evidence codes: IDA direct assay; IEA electronic annotation; IMP mutant phenotype; ISO sequence orthology

Any process that activates or increases the frequency, rate or extent of retinoic acid receptor signaling pathway activity.

Genes annotated directly (5):
- Ctbp2 (C-terminal binding protein 2): acts upstream of or within, IMP PMID:23775127; ISO | involved in, IEA
- Aldh1a3 (aldehyde dehydrogenase family 1, subfamily A3): acts upstream of or within, ISO PMID:11013254
- Klf2 (Kruppel-like transcription factor 2 (lung)): involved in, IEA; ISO
- Asxl1 (ASXL transcriptional regulator 1): involved in, IDA PMID:16606617
- Nr2c1 (nuclear receptor subfamily 2, group C, member 1): involved in, IDA PMID:16130175

Identifier: GO:0048386
Synonyms: positive regulation of RAR signaling pathway; positive regulation of retinoic acid receptor signalling pathway; up regulation of retinoic acid receptor signaling pathway; up-regulation of retinoic acid receptor signaling pathway; upregulation of retinoic acid receptor signaling pathway
Parent terms: is a regulation of retinoic acid receptor signaling pathway; is a positive regulation of intracellular signal transduction
Regulates: positively regulates retinoic acid receptor signaling pathway
